Organism: Macaca mulatta
Source: Gene Ontology annotations
Aspect: molecular function
Evidence codes: IBA biological aspect of ancestor; IEA electronic annotation

Genes annotated directly (1):
- AGMAT (agmatinase (putative)): enables, IBA; IEA

GO term: guanidinopropionase activity
Catalysis of the reaction: 3-guanidinopropanoate + H2O = beta-alanine + urea.
Identifier: GO:0047972
Parent terms: is a hydrolase activity, acting on carbon-nitrogen (but not peptide) bonds, in linear amidines
